Adipose-L2-hMac1
Homo sapiens, Enrichr library Azimuth 2023

Set type: marker genes of a cell type
Resource: https://azimuth.hubmapconsortium.org/

Genes (9):
CD163L1, F13A1, FRMD4B, LGMN, MAMDC2, MRC1, NAV2, RBPJ, SCN9A
